DLX5 (distal-less homeobox 5)
Homo sapiens, ChEA3 tissue library, circulatory

Content: genes co-expressed with the factor in samples of this tissue

Co-expressed genes (300):
HIGD1B, RP11-686D22.10, HLA-DRB7, CD300LF, SPP1, TXNP3, CCL3L1, RP11-368J21.3, CCL18, RP11-294J22.5, UNCX, SLC4A10, TRAV6, MTCYBP4, RP11-361A23.2, RP11-758G22.1, DPYS, HSPE1P1, HES5, ARC, MTCO2P2, KRTAP3-2, ZNHIT1P1, AC109638.1, RP11-251G23.2,
CD80, RP11-471J7.1, FTLP2, HMGB1P21, MMP12, LY86, RP3-369A17.6, CD83, SNX10, FOLR2, OSM, PLA2G7, MRPS36P1, FTL, DNAJB1, CLLU1-AS1, RP11-807C20.2, APOC1, MOGAT1, TM4SF19-DYNLT2B, GNLY, HCAR3, NRBF2P3, NCF4, MAP3K8,
RP11-134E15.2, EAF2, TMIGD3, NFKBIA, HES1, CA2, FCER1G, CCL3L3, CDH16, RP3-477M7.6, GADD45B, RP11-817O13.1, SLC22A1, CSTB, KLF10, RP11-65B23.3, HSPE1P3, CAMTA1, MMP7, TYROBP, NACA3P, FTLP5, ECRG4, FTLP1, HEY1,
TIMM8BP2, RP11-404F10.6, BAALC, FTLP3, ELOCP21, TXN, DNAI2, TMEM26, CTC-554D6.1, CHCHD2P4, FAM177A1P1, FTLP8, CSF2, DNAJC19P9, RPL21P38, ATP5PF, RPS7P3, VMO1, TIMCCP1, KMO, CALHM6, RP11-692N5.2, MMP9, TRBV20-1, XCL2,
CTD-3148I10.9, RP11-12A2.1, HSPA1A, MFSD2A, NDUFC2-KCTD14, CAGE1, IGFLR1, PRR13P7, APOE, SLAMF7, RP11-496I2.4, NMB, CCL3, CD300LB, THEMIS, CCNHP1, PSMC1P5, IGSF6, C1QA, RWDD4P2, SDS, RP11-416L21.2, CCDC152, MS4A4A, BCL2A1,
AK6, TSLP, SLC31A2, RP4-758J24.4, HMGB1P3, MRPS10P1, TIPARP, GEM, IFI30, RP3-468K18.5, C1orf54, SNRPGP14, RP4-765C7.2, RPL21P12, TRGC2, MTND6P12, TDO2, SPHAR, LAMTOR5P1, RP11-419L20.2, CXCL2, AURKC, SEC63P1, IBSP, ZNF177,
LRRC69, CXCL3, HSPE1P4, FAM170B, SRPK2P1, RP11-3J10.7, CCDC110, WTAP, TTC32, G0S2, CTBP2P1, DDX43, CTSS, MTND1P23, PTPRO, FOS, POMP, COX7A1, HLA-DMA, KRT17, TRDC, RPL23AP93, CD72, IL2RA, RP11-456P18.2,
SIGLEC5, ANKRD49, HS3ST2, CH17-8C20.5, CCRL2, AC079199.2, KLRB1, CASKP1, TPPP3, S100A3, TRAV4, TM4SF19, MAP1LC3B2, DNAJC12, RP11-1079J22.1, ADAMDEC1, RP11-333E13.2, CCL20, RP11-361M10.4, RPL5P34, AIF1, OVOL1, RPL7P51, RP4-591B8.2, NR4A2,
NOP10, GMFG, MTND1P5, UBASH3A, CTD-2207L17.1, DLEU7, TRGJ1, TRGJ2, TZMP1, MED30, TNFAIP8, ZFAND2A, ID2, GCNA, HSPA6, RP11-134L4.2, RPRM, SNRPGP6, HEATR9, AC009502.1, EIF4A3, LYSMD4, DLGAP2, RP11-32B5.1, ST18,
MREG, B3GNTL1P1, RP11-272G22.3, SEC63P2, CTD-2552B11.3, RP11-91J3.1, IL20, RP11-767C6.1, NCR3, POLR3GP2, RP3-365I19.2, CTD-2396E7.7, HHLA2, IZUMO3, ZFP91-CNTF, OTOA, IGHV1OR15-1, RP11-294C11.4, TRAJ34, ATP5MK, RP1-96H9.5, KCNE2, AC103563.2, LAMTOR3, COX17,
ELL2P2, OR13D1, RP11-119J18.1, AKR1D1, RP11-804M7.2, RP11-23B5.2, TOMM20P2, RP1-90J20.10, CTB-161J7.1, PRELID2P1, AL139333.1, RP11-115N12.1, MTND6P11, RNASE3, RPL7P53, NDUFA5P5, AC008984.6, NDUFAF4P1, RP11-366I13.3, RP4-810F7.1, LL22NC03-24A12.9, AC008850.3, LLPAC-136A2.1, UPK3A, AC010095.6,
RP11-293F5.8, OR6C75, ZMYM5, LCP2, GCHFR, CCL4, PLEKHA3P1, AC024060.1, NF1P2, C3P1, NCF2, TMEM70, HMGB3P7, NHLH2, PTS, OR7E10P, TSC22D1, LAMTOR5, PRDM1, IGHVII-30-43, ZSWIM2, RPS2P1, CCDC82, EIF4A3P1, RP11-290L1.7
